Phenotype: Chorioretinal hypopigmentation
Species: Homo sapiens
Database: Human Phenotype Ontology gene annotations
Description: Focal or global or heterogeneous loss of choroidal and retinal pigment epithelium (RPE) pigmentation in the absence of atrophy.
Identifier: HP:0040030
Parent terms: is a Abnormality of chorioretinal pigmentation

Genes with this phenotype in their diseases (13):
- DCT (dopachrome tautomerase): oculocutaneous albinism type 8 (OMIM:619165, 2/2)
- FAS (Fas cell surface death receptor): Vogt-Koyanagi-Harada disease (ORPHA:3437, frequent)
- HLA-DRB1 (major histocompatibility complex, class II, DR beta 1): Vogt-Koyanagi-Harada disease (ORPHA:3437, frequent)
- IFNG (interferon gamma): Tuberous sclerosis complex (ORPHA:805, frequent)
- MAGEL2 (MAGE family member L2): Schaaf-Yang syndrome (ORPHA:398069, occasional)
- PAX6 (paired box 6): aniridia 1 (OMIM:106210, 1/1)
- PTPN22 (protein tyrosine phosphatase non-receptor type 22): Vogt-Koyanagi-Harada disease (ORPHA:3437, frequent)
- SIM1 (SIM bHLH transcription factor 1): SIM1-related Prader-Willi-like syndrome (ORPHA:398079, occasional)
- SLC25A15 (solute carrier family 25 member 15): Hyperornithinemia-hyperammonemia-homocitrullinuria syndrome (ORPHA:415, very rare)
- TSC1 (TSC complex subunit 1): Tuberous sclerosis complex (ORPHA:805, frequent)
- TSC2 (TSC complex subunit 2): Tuberous sclerosis complex (ORPHA:805, frequent)
- VPS33A (VPS33A core subunit of CORVET and HOPS complexes): mucopolysaccharidosis-plus syndrome (OMIM:617303, 1/5)
- WT1 (WT1 transcription factor): aniridia 1 (OMIM:106210, 1/1)
